# MAPK cascade (GO:0000165)

Organism: Drosophila melanogaster
Source: FlyEnrichr library GO Biological Process 2018
Set type: genes annotated to a Gene Ontology biological process

Genes (24):
- rl (rolled)
- Jra (Jun-related antigen)
- Raf (Raf oncogene)
- msn (misshapen)
- slpr (slipper)
- p38b (p38b MAP kinase)
- Stlk (Ste20-like kinase)
- Ask1 (Apoptotic signal-regulating kinase 1)
- aop (anterior open)
- Ilk (Integrin linked kinase)
- PDZ-GEF (PDZ domain-containing guanine nucleotide exchange factor)
- p38a (p38a MAP kinase)
- Dsor1 (Downstream of raf1)
- hppy (happyhour)
- bsk (basket)
- MAPk-Ak2 (MAP kinase activated protein-kinase-2)
- Atf-2 (Activating transcription factor-2)
- hep (hemipterous)
- Krn (Keren)
- Ras85D (Ras oncogene at 85D)
- Mekk1 (Mekk1)
- GckIII (Germinal centre kinase III)
- lic (licorne)
- Takl1 (Tak1-like 1)
